Organism: Homo sapiens
Source: Harmonizome dataset GO Biological Process Annotations
Set type: biological process
Association: gene-biological process associations from curated gene annotations
Measurement: association by literature curation

Genes (39):
- APCS (amyloid P component, serum)
- APOE (apolipoprotein E)
- AQP1 (aquaporin 1 (Colton blood group))
- CAMP (cathelicidin antimicrobial peptide)
- CCL3 (C-C motif chemokine ligand 3)
- CCL5 (C-C motif chemokine ligand 5)
- CCNK (cyclin K)
- CHD1 (chromodomain helicase DNA binding protein 1)
- CTSG (cathepsin G)
- ELANE (elastase, neutrophil expressed)
- EP300 (EP300 lysine acetyltransferase)
- HDAC1 (histone deacetylase 1)
- HMGA2 (high mobility group AT-hook 2)
- HPN (hepsin)
- INPP5K (inositol polyphosphate-5-phosphatase K)
- JUN (Jun proto-oncogene, AP-1 transcription factor subunit)
- LEF1 (lymphoid enhancer binding factor 1)
- LTF (lactotransferrin)
- MBL2 (mannose binding lectin 2)
- NCF1 (neutrophil cytosolic factor 1)
- PC (pyruvate carboxylase)
- POU2F3 (POU class 2 homeobox 3)
- PPIB (peptidylprolyl isomerase B)
- PRKN (parkin RBR E3 ubiquitin protein ligase)
- PTX3 (pentraxin 3)
- REST (RE1 silencing transcription factor)
- SMARCA4 (SWI/SNF related BAF chromatin remodeling complex subunit ATPase 4)
- SMARCB1 (SWI/SNF related BAF chromatin remodeling complex subunit B1)
- SNW1 (SNW domain containing 1)
- SP1 (Sp1 transcription factor)
- TAF11 (TATA-box binding protein associated factor 11)
- TARDBP (TAR DNA binding protein)
- TBC1D20 (TBC1 domain family member 20)
- TFAP4 (transcription factor AP-4)
- TREM1 (triggering receptor expressed on myeloid cells 1)
- TUSC2 (tumor suppressor 2, mitochondrial calcium regulator)
- VAPA (VAMP associated protein A)
- YTHDC2 (YTH N6-methyladenosine RNA binding protein C2)
- ZNF639 (zinc finger protein 639)

Gene set: modification by host of symbiont morphology or physiology
The process in which an organism effects a change in the structure or processes of a symbiont organism. The symbiont is defined as the smaller of the organisms involved in a symbiotic interaction. (Gene Ontology, GO_0051851)
Link: http://amigo.geneontology.org/amigo/term/GO:0051851
